Gene set: EAPP
Species: Homo sapiens
Database: Enrichr library BioPlex 2017
Set type: proteins that physically interact with the named protein or belong to its complex
Resource: http://bioplex.hms.harvard.edu/

Genes (18):
- AAR2 (AAR2 splicing factor)
- CD2BP2 (CD2 cytoplasmic tail binding protein 2)
- DDX23 (DEAD-box helicase 23)
- DHX35 (DEAH-box helicase 35)
- ECD (ecdysoneless cell cycle regulator)
- EFTUD2 (elongation factor Tu GTP binding domain containing 2)
- GPATCH1 (G-patch domain containing 1)
- IGHA1 (immunoglobulin heavy constant alpha 1)
- KIAA1143 (KIAA1143)
- LZTS2 (leucine zipper tumor suppressor 2)
- PRPF8 (pre-mRNA processing factor 8)
- SLX1A (structure-specific endonuclease subunit SLX1A)
- SNRNP200 (small nuclear ribonucleoprotein U5 subunit 200)
- SNRPE (small nuclear ribonucleoprotein polypeptide E)
- SNRPN (small nuclear ribonucleoprotein polypeptide N)
- TSSC4 (tumor suppressing subtransferable candidate 4)
- USB1 (U6 snRNA biogenesis phosphodiesterase 1)
- WDR83 (WD repeat domain 83)
